microRNA set: positive regulation of mononuclear cell proliferation (GO:0032946)
Species: Homo sapiens
Database: miEAA, GO Annotations indirect mature

microRNAs (33):
- hsa-miR-130a-3p
- hsa-miR-185-5p
- hsa-miR-21-5p
- hsa-miR-3614-3p
- hsa-miR-766-5p
- hsa-miR-5192
- hsa-miR-765
- hsa-miR-7154-3p
- hsa-miR-128-3p
- hsa-miR-26b-5p
- hsa-miR-4705
- hsa-miR-3135b
- hsa-miR-10a-5p
- hsa-miR-4693-3p
- hsa-miR-6511a-3p
- hsa-miR-4306
- hsa-miR-148b-3p
- hsa-miR-5580-5p
- hsa-miR-6894-5p
- hsa-miR-4284
- hsa-miR-1207-5p
- hsa-miR-30b-5p
- hsa-miR-30c-5p
- hsa-miR-103b
- hsa-miR-7847-3p
- hsa-miR-16-5p
- hsa-miR-184
- hsa-miR-4644
- hsa-miR-6511b-3p
- hsa-miR-152-3p
- hsa-miR-505-3p
- hsa-miR-130b-3p
- hsa-miR-335-5p
